Organism: Homo sapiens
Source: miEAA, GO Annotations indirect mature

microRNAs (192):
hsa-let-7a-2-3p, hsa-let-7c-3p, hsa-let-7g-3p, hsa-miR-1226-5p, hsa-miR-1228-3p, hsa-miR-1236-3p, hsa-miR-1238-5p, hsa-miR-1250-3p, hsa-miR-125a-5p, hsa-miR-125b-5p, hsa-miR-1273h-3p, hsa-miR-1277-5p, hsa-miR-1298-3p, hsa-miR-1324, hsa-miR-134-5p, hsa-miR-136-5p, hsa-miR-141-5p, hsa-miR-146b-3p, hsa-miR-1470, hsa-miR-149-5p, hsa-miR-153-5p, hsa-miR-154-3p, hsa-miR-154-5p, hsa-miR-155-5p, hsa-miR-16-5p,
hsa-miR-1827, hsa-miR-183-3p, hsa-miR-186-5p, hsa-miR-190a-3p, hsa-miR-191-5p, hsa-miR-1910-3p, hsa-miR-204-3p, hsa-miR-205-3p, hsa-miR-21-5p, hsa-miR-214-3p, hsa-miR-218-1-3p, hsa-miR-218-5p, hsa-miR-222-5p, hsa-miR-24-3p, hsa-miR-26a-1-3p, hsa-miR-26a-2-3p, hsa-miR-26a-5p, hsa-miR-26b-5p, hsa-miR-298, hsa-miR-29a-3p, hsa-miR-30a-3p, hsa-miR-30a-5p, hsa-miR-30d-3p, hsa-miR-30e-3p, hsa-miR-3118,
hsa-miR-3120-5p, hsa-miR-3163, hsa-miR-3164, hsa-miR-3165, hsa-miR-3166, hsa-miR-3177-5p, hsa-miR-3192-5p, hsa-miR-3194-5p, hsa-miR-323b-5p, hsa-miR-329-3p, hsa-miR-335-3p, hsa-miR-335-5p, hsa-miR-33a-3p, hsa-miR-3612, hsa-miR-362-3p, hsa-miR-3659, hsa-miR-3662, hsa-miR-3678-3p, hsa-miR-3679-3p, hsa-miR-374a-3p, hsa-miR-374a-5p, hsa-miR-374b-5p, hsa-miR-382-3p, hsa-miR-3924, hsa-miR-3926,
hsa-miR-3941, hsa-miR-410-5p, hsa-miR-424-3p, hsa-miR-4284, hsa-miR-4307, hsa-miR-4314, hsa-miR-4427, hsa-miR-4443, hsa-miR-4452, hsa-miR-4469, hsa-miR-4524b-3p, hsa-miR-4635, hsa-miR-4639-3p, hsa-miR-4646-5p, hsa-miR-4658, hsa-miR-4661-3p, hsa-miR-4662a-5p, hsa-miR-4667-3p, hsa-miR-4680-3p, hsa-miR-4691-3p, hsa-miR-4691-5p, hsa-miR-4695-5p, hsa-miR-4698, hsa-miR-4703-3p, hsa-miR-4743-3p,
hsa-miR-4758-5p, hsa-miR-4762-3p, hsa-miR-4768-5p, hsa-miR-4778-3p, hsa-miR-4778-5p, hsa-miR-4789-5p, hsa-miR-487b-3p, hsa-miR-494-5p, hsa-miR-497-3p, hsa-miR-500a-5p, hsa-miR-5011-5p, hsa-miR-511-3p, hsa-miR-516a-3p, hsa-miR-5187-3p, hsa-miR-5197-5p, hsa-miR-520d-5p, hsa-miR-524-5p, hsa-miR-526b-5p, hsa-miR-545-5p, hsa-miR-548ac, hsa-miR-548ae-3p, hsa-miR-548ah-3p, hsa-miR-548aj-3p, hsa-miR-548am-3p, hsa-miR-548aq-3p,
hsa-miR-548bb-3p, hsa-miR-548d-3p, hsa-miR-548h-3p, hsa-miR-548j-3p, hsa-miR-548s, hsa-miR-548x-3p, hsa-miR-548z, hsa-miR-552-3p, hsa-miR-5580-3p, hsa-miR-5582-3p, hsa-miR-574-5p, hsa-miR-578, hsa-miR-603, hsa-miR-6083, hsa-miR-619-5p, hsa-miR-624-3p, hsa-miR-627-3p, hsa-miR-650, hsa-miR-6506-5p, hsa-miR-6511a-5p, hsa-miR-6512-3p, hsa-miR-6515-3p, hsa-miR-6515-5p, hsa-miR-6720-5p, hsa-miR-6731-3p,
hsa-miR-6734-5p, hsa-miR-6749-3p, hsa-miR-6755-5p, hsa-miR-6758-3p, hsa-miR-6777-3p, hsa-miR-6784-3p, hsa-miR-6790-5p, hsa-miR-6792-3p, hsa-miR-6802-3p, hsa-miR-6804-5p, hsa-miR-6807-5p, hsa-miR-6809-3p, hsa-miR-6817-3p, hsa-miR-6818-5p, hsa-miR-6820-3p, hsa-miR-6828-5p, hsa-miR-6833-3p, hsa-miR-6834-5p, hsa-miR-6849-3p, hsa-miR-6858-3p, hsa-miR-6862-3p, hsa-miR-6867-5p, hsa-miR-6873-3p, hsa-miR-6880-5p, hsa-miR-6888-3p,
hsa-miR-6894-5p, hsa-miR-7-5p, hsa-miR-7110-3p, hsa-miR-7154-3p, hsa-miR-7159-3p, hsa-miR-758-5p, hsa-miR-765, hsa-miR-766-5p, hsa-miR-7847-3p, hsa-miR-8063, hsa-miR-8071, hsa-miR-8081, hsa-miR-8485, hsa-miR-892a, hsa-miR-92a-3p, hsa-miR-943, hsa-miR-98-5p

microRNA set: inhibitory synapse assembly (GO:1904862)
